Set: hsa-miR-3127-5p
Species: Homo sapiens
Database: Harmonizome dataset TargetScan Predicted Conserved microRNA Targets
Link: http://www.targetscan.org/cgi-bin/targetscan/vert_70/targetscan.cgi?mirg=hsa-miR-3127-5p
Set type: microRNA
Association: target gene-microRNA associations predicted using conserved miRNA seed sequences
Measurement: association by computational motif search

Genes (177):
FYTTD1, WDR33, NHSL3, ZBTB9, FZD4, GOLM2, GCNT2, CELF1, PDLIM5, SNTA1, SEMA4B, PBX2, CDIN1, SASH3, RTKN2, MRPS10, BACE1, STXBP5L, ANKFY1, SYN1, IGDCC4, ACTR1B, DENND4B, BAG1, KLF12,
TMEM192, FAM117B, FNBP1, CLEC5A, EIF4G2, RAB5B, PLPPR1, MYOG, ISM2, ADAM11, PIK3C2B, NLGN2, PACSIN3, CRB2, E2F7, PGPEP1, UNC13B, CDON, SLC41A2, NNAT, PRC1, NCOA7, RS1, CDC42BPA, SBK1,
FKBP9, SYT7, ARHGEF39, ALKBH5, VMA21, PADI2, ABHD4, MSI1, KPNA6, ZNF362, PRM2, RTL9, UBE2K, MORF4L2, LINC03040, TRAF4, PTPRD, USP35, GEMIN8, CHRND, MEF2A, TNKS, KRTAP2-1, VCL, PHOX2B,
GNAZ, GRIN2A, MIEF1, ASF1A, CACNA1E, SEMA4F, VTI1A, PLCG1, RHBDL3, DTL, STK24, MARCHF2, TRAM2, DDX54, PLEKHM1, NCBP3, MRTFB, CSNK2A1, ZFAND5, NALF2, PPFIA4, ZNF592, TIFAB, CEBPB, RAD9A,
ZDHHC9, FAM53C, TUSC2, ZC3H12C, FRMPD4, TARDBP, PELI3, THRB, ACP7, ZBTB42, RNF44, C22orf39, ALPK3, CTC1, NIPBL, CAMKV, FBXO41, NOL4L, CREB1, SH2D5, CDCA8, EIF4EBP2, KMT2D, PRICKLE1, FAM219A,
CUX1, HMGB3, SAP30L, DCAF10, AGO1, PIP4K2A, ZDHHC3, DLGAP4, WASF2, RASAL1, TACR2, TRAF3, LRP4, TNNI1, SCN2B, FAXC, ANKS3, TMEM63C, NCDN, KRI1, MAFF, ITGB3, MOCS1, NEMP1, CPLX2,
RAB3B, FAM107A, LRRC58, ITGA10, STN1, DCC, DLGAP2, DIP2B, BCL2L2, RRP15, NUCKS1, SEPTIN3, CELF3, ANKH, ABL1, RIMKLA, AMER1, NSD1, BNC2, DCX, UTP25, EPN2, MPP2, ABHD2, VSTM4,
GATAD2B, HEMK1
